flap endonuclease activity (GO:0048256)
Caenorhabditis elegans, WormEnrichr library GO Molecular Function 2018

Set type: genes annotated to a Gene Ontology molecular function

Genes (10):
crn-1 dna-2 eme-1 exo-1 fan-1 gen-1 him-18 mus-81 slx-1 xpg-1
